# PAICS deficiency

Organism: Homo sapiens
Source: GenCC gene-disease validity submissions

Genes (1):
- PAICS (phosphoribosylaminoimidazole carboxylase and phosphoribosylaminoimidazolesuccinocarboxamide synthase): limited (autosomal recessive, Ambry Genetics); limited (autosomal recessive, PanelApp Australia) PMID:31600779; supportive (autosomal recessive, Orphanet) PMID:31600779

Identifier: MONDO:0859003
